Organism: Homo sapiens
Source: TFLink, small- and large-scale evidence (part 1 of 5)

Targets (14794):
A1BG, A1CF, A2M, A2ML1, AAAS, AACS, AADAT, AAGAB, AAK1, AAMDC, AAMP, AANAT, AAR2, AARD, AARS1, AARS2, AARSD1, AASDH, AASDHPPT, AASS, AATF, ABAT, ABCA1, ABCA10, ABCA13,
ABCA2, ABCA3, ABCA4, ABCA5, ABCA6, ABCA7, ABCA8, ABCB1, ABCB10, ABCB4, ABCB6, ABCB7, ABCB8, ABCB9, ABCC1, ABCC10, ABCC11, ABCC12, ABCC2, ABCC3, ABCC4, ABCC5, ABCC6, ABCC8, ABCD1,
ABCD2, ABCD3, ABCD4, ABCE1, ABCF1, ABCF2, ABCF3, ABCG1, ABCG2, ABHD1, ABHD10, ABHD11, ABHD12, ABHD12B, ABHD13, ABHD14A, ABHD14A-ACY1, ABHD14B, ABHD15, ABHD16A, ABHD17A, ABHD17B, ABHD17C, ABHD18, ABHD2,
ABHD3, ABHD4, ABHD5, ABHD6, ABHD8, ABI1, ABI2, ABI3, ABITRAM, ABL1, ABL2, ABLIM1, ABLIM2, ABLIM3, ABR, ABRACL, ABRAXAS1, ABRAXAS2, ABT1, ABTB1, ABTB2, ABTB3, ACAA1, ACAA2, ACACA,
ACACB, ACAD10, ACAD11, ACAD8, ACAD9, ACADL, ACADM, ACADS, ACADSB, ACADVL, ACAP1, ACAP2, ACAP3, ACAT1, ACAT2, ACBD3, ACBD4, ACBD5, ACBD6, ACBD7, ACCS, ACD, ACE, ACER2, ACER3,
ACHE, ACIN1, ACKR2, ACKR3, ACLY, ACO1, ACO2, ACOT1, ACOT11, ACOT13, ACOT2, ACOT4, ACOT6, ACOT7, ACOT8, ACOT9, ACOX1, ACOX2, ACOX3, ACP1, ACP2, ACP3, ACP5, ACP6, ACRBP,
ACSBG1, ACSBG2, ACSF2, ACSF3, ACSL1, ACSL3, ACSL4, ACSL5, ACSL6, ACSM1, ACSM2B, ACSM3, ACSM4, ACSS1, ACSS2, ACSS3, ACTA2, ACTB, ACTBL2, ACTG1, ACTL6A, ACTL6B, ACTMAP, ACTN1, ACTN2,
ACTN3, ACTN4, ACTR10, ACTR1A, ACTR1B, ACTR2, ACTR3, ACTR3B, ACTR3C, ACTR5, ACTR6, ACTR8, ACTRT3, ACVR1, ACVR1B, ACVR1C, ACVR2A, ACVR2B, ACVRL1, ACY1, ACY3, ACYP1, ACYP2, ADA, ADA2,
ADAM10, ADAM11, ADAM12, ADAM15, ADAM17, ADAM18, ADAM19, ADAM22, ADAM23, ADAM28, ADAM29, ADAM9, ADAMDEC1, ADAMTS1, ADAMTS10, ADAMTS12, ADAMTS14, ADAMTS15, ADAMTS17, ADAMTS18, ADAMTS19, ADAMTS20, ADAMTS3, ADAMTS6, ADAMTS7,
ADAMTS9, ADAMTSL2, ADAMTSL3, ADAMTSL4, ADAMTSL5, ADAP1, ADAP2, ADAR, ADARB1, ADARB2, ADAT1, ADAT2, ADAT3, ADCK1, ADCK2, ADCK5, ADCY1, ADCY10, ADCY3, ADCY4, ADCY6, ADCY7, ADCY9, ADCYAP1, ADCYAP1R1,
ADD1, ADD2, ADD3, ADGB, ADGRA1, ADGRA2, ADGRA3, ADGRB1, ADGRB2, ADGRB3, ADGRD1, ADGRE2, ADGRE3, ADGRE5, ADGRF2P, ADGRF3, ADGRG1, ADGRG3, ADGRG5, ADGRG6, ADGRL1, ADGRL2, ADGRL3, ADGRV1, ADH1A,
ADH4, ADH5, ADHFE1, ADI1, ADIPOR1, ADIPOR2, ADISSP, ADK, ADM, ADM2, ADM5, ADNP, ADNP2, ADO, ADORA1, ADORA2A, ADORA2B, ADORA3, ADPGK, ADPRH, ADPRHL1, ADPRM, ADPRS, ADRA1B, ADRA1D,
ADRA2A, ADRA2B, ADRA2C, ADRB1, ADRM1, ADSL, ADSS1, ADSS2, ADTRP, AEBP2, AEN, AFAP1, AFAP1L1, AFAP1L2, AFDN, AFF1, AFF3, AFF4, AFG1L, AFG2A, AFG2B, AFG3L2, AFMID, AFP, AFTPH,
AGA, AGAP1, AGAP2, AGAP3, AGBL2, AGBL3, AGBL4, AGBL5, AGFG1, AGFG2, AGGF1, AGK, AGL, AGMAT, AGMO, AGO1, AGO2, AGO3, AGO4, AGPAT1, AGPAT2, AGPAT3, AGPAT4, AGPAT5, AGPS,
AGR2, AGR3, AGRN, AGT, AGTPBP1, AGTR1, AGTRAP, AGXT, AHCTF1, AHCY, AHCYL1, AHCYL2, AHDC1, AHI1, AHNAK, AHNAK2, AHR, AHRR, AHSA1, AHSA2P, AHSG, AIDA, AIF1, AIF1L, AIFM1,
AIFM2, AIG1, AIM2, AIMP1, AIMP2, AIP, AIRIM, AJM1, AJUBA, AK1, AK2, AK3, AK4, AK5, AK6, AK7, AK8, AK9, AKAIN1, AKAP1, AKAP10, AKAP11, AKAP12, AKAP13, AKAP17A,
AKAP19, AKAP3, AKAP5, AKAP6, AKAP7, AKAP8, AKAP8L, AKAP9, AKIP1, AKIRIN1, AKIRIN2, AKNA, AKNAD1, AKR1A1, AKR1B1, AKR1C1, AKR1C3, AKR1D1, AKR1E2, AKR7A2, AKT1, AKT1S1, AKT2, AKT3, AKTIP,
ALAD, ALAS1, ALB, ALCAM, ALDH16A1, ALDH18A1, ALDH1A1, ALDH1A2, ALDH1A3, ALDH1B1, ALDH1L1, ALDH1L2, ALDH2, ALDH3A1, ALDH3A2, ALDH3B1, ALDH3B2, ALDH4A1, ALDH5A1, ALDH6A1, ALDH7A1, ALDH8A1, ALDH9A1, ALDOA, ALDOC,
ALG1, ALG10, ALG10B, ALG11, ALG12, ALG13, ALG14, ALG1L2, ALG2, ALG3, ALG5, ALG6, ALG8, ALG9, ALK, ALKAL1, ALKAL2, ALKBH1, ALKBH2, ALKBH3, ALKBH4, ALKBH5, ALKBH6, ALKBH7, ALKBH8,
ALLC, ALMS1, ALOX12B, ALOX5, ALOX5AP, ALOXE3, ALPK1, ALPK2, ALPL, ALS2, ALS2CL, ALX4, ALYREF, AMACR, AMBP, AMBRA1, AMD1, AMDHD1, AMDHD2, AMER1, AMER3, AMFR, AMIGO1, AMIGO2, AMIGO3,
AMMECR1, AMMECR1L, AMN1, AMOT, AMOTL1, AMOTL2, AMPD2, AMPD3, AMT, AMZ1, AMZ2, ANAPC1, ANAPC10, ANAPC11, ANAPC13, ANAPC15, ANAPC16, ANAPC2, ANAPC4, ANAPC5, ANAPC7, ANG, ANGEL1, ANGEL2, ANGPTL1,
ANGPTL2, ANGPTL4, ANGPTL6, ANGPTL7, ANK1, ANK2, ANK3, ANKAR, ANKDD1A, ANKDD1B, ANKEF1, ANKFN1, ANKFY1, ANKH, ANKHD1, ANKHD1-EIF4EBP3, ANKIB1, ANKLE1, ANKLE2, ANKMY1, ANKMY2, ANKRA2, ANKRD1, ANKRD10, ANKRD11,
ANKRD12, ANKRD13A, ANKRD13B, ANKRD13C, ANKRD13C-DT, ANKRD13D, ANKRD16, ANKRD17, ANKRD18A, ANKRD18B, ANKRD2, ANKRD20A3P, ANKRD20A4P, ANKRD20A8P, ANKRD23, ANKRD24, ANKRD26, ANKRD27, ANKRD28, ANKRD29, ANKRD31, ANKRD33B, ANKRD34A, ANKRD34B, ANKRD35,
ANKRD36, ANKRD36B, ANKRD36C, ANKRD37, ANKRD39, ANKRD40, ANKRD40CL, ANKRD42, ANKRD44, ANKRD46, ANKRD49, ANKRD50, ANKRD52, ANKRD53, ANKRD54, ANKRD55, ANKRD6, ANKRD62, ANKRD63, ANKRD65, ANKRD7, ANKRD9, ANKS1A, ANKS1B, ANKS3,
ANKS6, ANKUB1, ANKZF1, ANLN, ANO10, ANO2, ANO3, ANO6, ANO7, ANO8, ANO9, ANP32A, ANP32B, ANP32E, ANPEP, ANTKMT, ANTXR1, ANTXR2, ANTXRL, ANXA1, ANXA11, ANXA13, ANXA2, ANXA2R, ANXA3,
ANXA4, ANXA5, ANXA6, ANXA7, ANXA8, ANXA9, AOAH, AOC1, AOPEP, AOX1, AP1AR, AP1B1, AP1G1, AP1G2, AP1M1, AP1M2, AP1S1, AP1S2, AP1S3, AP2A1, AP2A2, AP2B1, AP2M1, AP2S1, AP3B1,
AP3B2, AP3D1, AP3M1, AP3M2, AP3S1, AP3S2, AP4B1, AP4E1, AP4M1, AP4S1, AP5B1, AP5M1, AP5S1, AP5Z1, APAF1, APBA1, APBA2, APBA3, APBB1, APBB1IP, APBB2, APBB3, APC, APC2, APCDD1,
APCDD1L, APEH, APEX1, APEX2, APH1A, APH1B, API5, APIP, APLF, APLN, APLNR, APLP1, APLP2, APMAP, APOA1, APOA2, APOB, APOBEC2, APOBEC3A, APOBEC3B, APOBEC3C, APOBEC3D, APOBEC3F, APOBEC3G, APOBEC3H,
APOBR, APOC2, APOC3, APOC4, APOD, APOF, APOL1, APOL2, APOL3, APOL6, APOLD1, APOM, APOO, APOOL, APP, APPBP2, APPL1, APPL2, APRT, APTX, AQP1, AQP11, AQP3, AQP4, AQP5,
AQP6, AQP7, AQR, ARAF, ARAP1, ARAP2, ARAP3, ARB2A, ARC, ARCN1, AREG, AREL1, ARF1, ARF3, ARF4, ARF5, ARF6, ARFGAP1, ARFGAP2, ARFGAP3, ARFGEF1, ARFGEF2, ARFGEF3, ARFIP1, ARFIP2,
ARFRP1, ARG2, ARGLU1, ARHGAP1, ARHGAP10, ARHGAP11A, ARHGAP11B, ARHGAP12, ARHGAP15, ARHGAP17, ARHGAP18, ARHGAP19, ARHGAP20, ARHGAP21, ARHGAP22, ARHGAP23, ARHGAP24, ARHGAP25, ARHGAP26, ARHGAP27, ARHGAP28, ARHGAP29, ARHGAP30, ARHGAP31, ARHGAP32,
ARHGAP33, ARHGAP35, ARHGAP4, ARHGAP40, ARHGAP42, ARHGAP44, ARHGAP45, ARHGAP5, ARHGAP6, ARHGAP9, ARHGDIA, ARHGDIB, ARHGEF1, ARHGEF10, ARHGEF10L, ARHGEF11, ARHGEF12, ARHGEF15, ARHGEF16, ARHGEF17, ARHGEF18, ARHGEF19, ARHGEF2, ARHGEF25, ARHGEF26,
ARHGEF28, ARHGEF3, ARHGEF37, ARHGEF38, ARHGEF39, ARHGEF40, ARHGEF6, ARHGEF7, ARHGEF9, ARID1A, ARID1B, ARID2, ARID3A, ARID3B, ARID4A, ARID4B, ARID5A, ARID5B, ARIH1, ARIH2, ARIH2OS, ARK2N, ARL1, ARL10, ARL11,
ARL13B, ARL14, ARL14EP, ARL14EPL, ARL15, ARL16, ARL17A, ARL2, ARL2-SNX15, ARL2BP, ARL3, ARL4A, ARL4C, ARL4D, ARL5A, ARL5B, ARL5C, ARL6, ARL6IP1, ARL6IP4, ARL6IP5, ARL6IP6, ARL8A, ARL8B, ARMC1,
ARMC10, ARMC12, ARMC2, ARMC3, ARMC5, ARMC6, ARMC7, ARMC8, ARMC9, ARMCX1, ARMCX2, ARMCX3, ARMCX4, ARMCX5, ARMH1, ARMH3, ARMH4, ARNT, ARNT2, ARPC1A, ARPC1B, ARPC2, ARPC3, ARPC4, ARPC4-TTLL3,
ARPC5, ARPC5L, ARPIN, ARPIN-AP3S2, ARPP19, ARPP21, ARRB1, ARRB2, ARRDC1, ARRDC2, ARRDC3, ARRDC4, ARSA, ARSB, ARSD, ARSG, ARSI, ARSJ, ARSK, ART1, ART3, ART4, ART5, ARTN, ARV1,
ARVCF, ARX, ASAH1, ASAH2B, ASAP1, ASAP2, ASAP3, ASB1, ASB13, ASB15, ASB16, ASB2, ASB3, ASB6, ASB7, ASB8, ASB9, ASCC1, ASCC2, ASCC3, ASDURF, ASF1A, ASF1B, ASGR1, ASGR2,
ASH1L, ASH2L, ASIC1, ASIC3, ASL, ASMTL, ASNS, ASNSD1, ASPG, ASPH, ASPHD1, ASPHD2, ASPM, ASPNAT, ASPSCR1, ASRGL1, ASS1, ASTE1, ASTL, ASTN2, ASXL1, ASXL2, ASXL3, ATAD1, ATAD2,
ATAD2B, ATAD3A, ATAD3B, ATAD3C, ATAD5, ATAT1, ATE1, ATF1, ATF2, ATF3, ATF4, ATF5, ATF6, ATF6B, ATF7, ATF7-NPFF, ATF7IP, ATF7IP2, ATG10, ATG101, ATG12, ATG13, ATG14, ATG16L1, ATG16L2,
ATG2A, ATG2B, ATG3, ATG4A, ATG4B, ATG4C, ATG4D, ATG5, ATG7, ATG9A, ATG9B, ATIC, ATL1, ATL2, ATL3, ATM, ATMIN, ATN1, ATOH1, ATOH8, ATOSA, ATOSB, ATOX1, ATP10A, ATP10B,
ATP10D, ATP11A, ATP11B, ATP11C, ATP13A1, ATP13A2, ATP13A3, ATP13A4, ATP1A1, ATP1A2, ATP1A3, ATP1B1, ATP1B2, ATP1B3, ATP23, ATP2A1, ATP2A2, ATP2A3, ATP2B1, ATP2B4, ATP2C1, ATP4A, ATP5F1A, ATP5F1B, ATP5F1C,
ATP5F1D, ATP5F1E, ATP5IF1, ATP5MC1, ATP5MC2, ATP5MC3, ATP5ME, ATP5MF, ATP5MF-PTCD1, ATP5MG, ATP5MJ, ATP5MK, ATP5PB, ATP5PD, ATP5PF, ATP5PO, ATP6AP1, ATP6AP1L, ATP6AP2, ATP6V0A1, ATP6V0A2, ATP6V0B, ATP6V0C, ATP6V0D1, ATP6V0D2,
ATP6V0E1, ATP6V0E2, ATP6V1A, ATP6V1B1, ATP6V1B2, ATP6V1C1, ATP6V1C2, ATP6V1D, ATP6V1E1, ATP6V1E2, ATP6V1F, ATP6V1G1, ATP6V1G2, ATP6V1G2-DDX39B, ATP6V1H, ATP7A, ATP7B, ATP8A1, ATP8B2, ATP8B3, ATP8B4, ATP9A, ATP9B, ATPAF1, ATPAF2,
ATPSCKMT, ATR, ATRAID, ATRIP, ATRN, ATRNL1, ATRX, ATXN1, ATXN10, ATXN1L, ATXN2, ATXN2L, ATXN3, ATXN7, ATXN7L1, ATXN7L2, ATXN7L3, ATXN7L3B, AUH, AUNIP, AUP1, AURKA, AURKAIP1, AURKB, AUTS2,
AVEN, AVIL, AVL9, AVPI1, AVPR1A, AVPR1B, AVPR2, AXDND1, AXIN1, AXIN2, AXL, AZGP1, AZI2, AZIN1, AZIN2, AZU1, B2M, B3GALNT2, B3GALT2, B3GALT4, B3GALT6, B3GAT3, B3GLCT, B3GNT2, B3GNT3,
B3GNT4, B3GNT5, B3GNT6, B3GNT7, B3GNT8, B4GALNT1, B4GALNT3, B4GALNT4, B4GALT1, B4GALT2, B4GALT3, B4GALT4, B4GALT5, B4GALT6, B4GALT7, B4GAT1, B9D1, B9D2, BAALC, BAAT, BABAM1, BABAM2, BACE1, BACE2, BACH1,
BACH2, BAD, BAG1, BAG2, BAG3, BAG4, BAG5, BAG6, BAHCC1, BAHD1, BAIAP2, BAIAP2L1, BAIAP2L2, BAIAP3, BAK1, BAMBI, BANF1, BANK1, BANP, BAP1, BAP18, BARD1, BARHL1, BARHL2, BARX2,
BASP1, BATF, BATF2, BATF3, BAX, BAZ1A, BAZ1B, BAZ2A, BAZ2B, BBC3, BBIP1, BBLN, BBOF1, BBOX1, BBS1, BBS10, BBS12, BBS2, BBS4, BBS5, BBS7, BBS9, BBX, BCAM, BCAN,
BCAP29, BCAP31, BCAR1, BCAR3, BCAS2, BCAS3, BCAS4, BCAT1, BCAT2, BCCIP, BCDIN3D, BCHE, BCKDHA, BCKDHB, BCKDK, BCL10, BCL11A, BCL11B, BCL2, BCL2A1, BCL2L1, BCL2L11, BCL2L12, BCL2L13, BCL2L15,
BCL2L2, BCL3, BCL6, BCL6B, BCL7A, BCL7B, BCL7C, BCL9, BCL9L, BCLAF1, BCO2, BCOR, BCORL1, BCR, BCS1L, BDH1, BDH2, BDKRB1, BDKRB2, BDNF, BDP1, BEAN1, BECN1, BEGAIN, BEND3,
BEND4, BEND5, BEND6, BEND7, BEST1, BEST3, BET1, BET1L, BEX1, BEX3, BEX4, BFAR, BFSP1, BFSP2, BGLAP, BHLHA15, BHLHE23, BHLHE40, BHLHE41, BHMT, BHMT2, BICC1, BICD1, BICD2, BICDL1,
BICRA, BICRAL, BID, BIK, BIN1, BIN2, BIN3, BIRC2, BIRC3, BIRC5, BIRC6, BIRC7, BIVM, BKGD, BLCAP, BLK, BLM, BLMH, BLNK, BLOC1S1, BLOC1S2, BLOC1S3, BLOC1S4, BLOC1S5, BLOC1S5-TXNDC5,
BLOC1S6, BLTP1, BLTP2, BLTP3A, BLTP3B, BLVRA, BLVRB, BLZF1, BMAL1, BMAL2, BMERB1, BMF, BMI1, BMP1, BMP2, BMP2K, BMP4, BMP6, BMP7, BMP8A, BMP8B, BMPER, BMPR1A, BMPR1B, BMPR2,
BMS1, BNC1, BNC2, BNIP1, BNIP2, BNIP3, BNIP3L, BOC, BOD1, BOD1L1, BOK, BOLA1, BOLA3, BOP1, BORA, BORCS5, BORCS7, BORCS7-ASMT, BORCS8, BPGM, BPHL, BPI, BPNT1, BPNT2, BPTF,
BRAF, BRAP, BRAT1, BRCA1, BRCA2, BRCC3, BRD1, BRD10, BRD2, BRD3, BRD3OS, BRD4, BRD7, BRD8, BRD9, BRF1, BRF2, BRI3, BRI3BP, BRICD5, BRINP2, BRINP3, BRIP1, BRIX1, BRK1,
BRME1, BRMS1, BRMS1L, BROX, BRPF1, BRPF3, BRSK1, BRSK2, BRWD1, BRWD3, BSCL2, BSDC1, BSG, BSN, BSPRY, BST1, BST2, BSX, BTAF1, BTBD1, BTBD10, BTBD16, BTBD19, BTBD2, BTBD3,
BTBD6, BTBD7, BTBD8, BTBD9, BTD, BTF3, BTF3L4, BTG1, BTG2, BTG3, BTG4, BTK, BTN1A1, BTN2A1, BTN2A2, BTN3A1, BTN3A2, BTN3A3, BTNL8, BTNL9, BTRC, BUB1, BUB1B, BUB3, BUD13,
BUD23, BUD31, BYSL, BZW1, BZW2, C10orf143, C10orf67, C10orf90, C11orf21, C11orf24, C11orf42, C11orf52, C11orf65, C11orf68, C11orf71, C11orf91, C11orf96, C11orf97, C11orf98, C12orf42, C12orf43, C12orf56, C12orf57, C12orf60, C12orf76,
C14orf119, C14orf132, C14orf93, C15orf40, C15orf61, C15orf62, C16orf46, C16orf54, C16orf86, C16orf89, C16orf95, C17orf100, C17orf113, C17orf58, C17orf67, C17orf75, C18orf21, C18orf32, C18orf54, C19orf12, C19orf25, C19orf33, C19orf38, C19orf44, C19orf47,
C19orf48P, C19orf53, C19orf73, C19orf81, C1D, C1GALT1, C1GALT1C1, C1GALT1C1L, C1orf105, C1orf116, C1orf122, C1orf159, C1orf162, C1orf167, C1orf174, C1orf198, C1orf21, C1orf216, C1orf226, C1orf35, C1orf50, C1orf52, C1orf53, C1orf54, C1orf56,
C1orf74, C1orf87, C1QBP, C1QL1, C1QL4, C1QTNF1, C1QTNF12, C1QTNF2, C1QTNF6, C1R, C1RL, C1S, C2, C20orf141, C20orf203, C20orf96, C21orf58, C21orf91, C22orf15, C22orf23, C22orf39, C22orf42, C22orf46P, C2CD2, C2CD2L,
C2CD3, C2CD4A, C2CD4C, C2CD4D, C2CD5, C2orf15, C2orf42, C2orf66, C2orf68, C2orf69, C2orf72, C2orf76, C2orf78, C2orf80, C2orf81, C2orf92, C3, C3AR1, C3orf18, C3orf38, C3orf52, C3orf62, C3orf80, C3orf86P, C4BPA,
C4orf17, C4orf33, C4orf36, C4orf46, C4orf51, C4orf54, C5, C5AR1, C5AR2, C5orf15, C5orf22, C5orf24, C5orf34, C5orf46, C5orf47, C5orf63, C6orf118, C6orf120, C6orf132, C6orf136, C6orf47, C6orf52, C6orf58, C6orf62, C6orf89,
C7orf25, C7orf57, C8G, C8orf33, C8orf34, C8orf44, C8orf48, C8orf58, C8orf74, C8orf76, C8orf82, C8orf88, C9, C9orf40, C9orf43, C9orf72, C9orf78, C9orf85, CA1, CA10, CA11, CA12, CA13, CA14, CA2,
CA4, CA5A, CA5B, CA8, CA9, CAAP1, CAB39, CAB39L, CABCOCO1, CABIN1, CABLES1, CABLES2, CABP1, CABYR, CACFD1, CACHD1, CACNA1A, CACNA1C, CACNA1D, CACNA1G, CACNA1H, CACNA1I, CACNA2D1, CACNA2D2, CACNA2D3,
CACNA2D4, CACNB1, CACNB2, CACNB3, CACNB4, CACNG2, CACNG5, CACNG6, CACNG8, CACTIN, CACUL1, CACYBP, CAD, CADM1, CADM2, CADM3, CADM4, CADPS, CADPS2, CAGE1, CALB1, CALCB, CALCOCO1, CALCOCO2, CALCR,
CALCRL, CALD1, CALHM1, CALHM2, CALHM3, CALHM5, CALHM6, CALM1, CALM2, CALM3, CALML4, CALR, CALR3, CALU, CAMK1, CAMK1D, CAMK1G, CAMK2A, CAMK2B, CAMK2D, CAMK2G, CAMK2N1, CAMK2N2, CAMK4, CAMKK1,
CAMKK2, CAMKMT, CAMKV, CAMLG, CAMP, CAMSAP1, CAMSAP2, CAMSAP3, CAMTA1, CAMTA2, CAND1, CAND2, CANT1, CANX, CAP1, CAP2, CAPG, CAPN1, CAPN10, CAPN12, CAPN13, CAPN14, CAPN15, CAPN2, CAPN3,
CAPN5, CAPN7, CAPN8, CAPNS1, CAPRIN1, CAPRIN2, CAPS, CAPS2, CAPSL, CAPZA1, CAPZA2, CAPZB, CARD10, CARD14, CARD16, CARD18, CARD19, CARD6, CARD8, CARD9, CARF, CARHSP1, CARINH, CARM1, CARMIL1,
CARMIL2, CARMIL3, CARNMT1, CARS1, CARS2, CASC3, CASD1, CASK, CASKIN2, CASP1, CASP10, CASP2, CASP3, CASP4, CASP5, CASP6, CASP7, CASP8, CASP9, CASS4, CAST, CASTOR1, CASTOR2, CASTOR3P, CASZ1,
CAT, CATIP, CATSPER1, CATSPERB, CATSPERD, CATSPERE, CATSPERG, CATSPERZ, CAV1, CAV2, CAVIN1, CAVIN3, CBARP, CBFA2T2, CBFA2T3, CBFB, CBL, CBLB, CBLC, CBLL1, CBLN1, CBLN3, CBR1, CBR4, CBX1,
CBX2, CBX3, CBX4, CBX5, CBX6, CBX7, CBX8, CBY1, CC2D1A, CC2D1B, CC2D2A, CC2D2B, CCAR1, CCAR2, CCDC102A, CCDC102B, CCDC106, CCDC107, CCDC110, CCDC112, CCDC116, CCDC117, CCDC12, CCDC121, CCDC122,
CCDC124, CCDC125, CCDC126, CCDC127, CCDC13, CCDC134, CCDC136, CCDC137, CCDC138, CCDC14, CCDC141, CCDC142, CCDC144A, CCDC144NL, CCDC146, CCDC148, CCDC149, CCDC15, CCDC150, CCDC152, CCDC157, CCDC159, CCDC160, CCDC163, CCDC167,
CCDC169, CCDC170, CCDC171, CCDC174, CCDC175, CCDC178, CCDC18, CCDC181, CCDC183, CCDC184, CCDC186, CCDC187, CCDC190, CCDC191, CCDC192, CCDC194, CCDC197, CCDC200, CCDC22, CCDC24, CCDC25, CCDC28A, CCDC28A-AS1, CCDC28B, CCDC3,
CCDC30, CCDC32, CCDC33, CCDC34, CCDC38, CCDC39, CCDC40, CCDC42, CCDC43, CCDC47, CCDC50, CCDC51, CCDC57, CCDC59, CCDC6, CCDC61, CCDC62, CCDC63, CCDC66, CCDC69, CCDC7, CCDC71, CCDC71L, CCDC74A, CCDC74B,
CCDC77, CCDC78, CCDC8, CCDC80, CCDC82, CCDC83, CCDC85A, CCDC85B, CCDC85C, CCDC86, CCDC87, CCDC88A, CCDC88B, CCDC88C, CCDC89, CCDC9, CCDC90B, CCDC91, CCDC92, CCDC93, CCDC97, CCDC9B, CCER2, CCHCR1, CCL17,
CCL18, CCL2, CCL20, CCL23, CCL24, CCL25, CCL26, CCL27, CCL28, CCL3, CCL3L1, CCL4, CCL4L1, CCL5, CCM2, CCM2L, CCN1, CCN2, CCN3, CCN5, CCNA1, CCNA2, CCNB1, CCNB1IP1, CCNB2,
CCNB3, CCNC, CCND1, CCND2, CCND3, CCNDBP1, CCNE1, CCNE2, CCNF, CCNG1, CCNG2, CCNH, CCNI, CCNJ, CCNJL, CCNK, CCNL1, CCNL2, CCNO, CCNP, CCNQ, CCNT1, CCNT2, CCNY, CCNYL1,
CCP110, CCPG1, CCR1, CCR10, CCR2, CCR3, CCR7, CCRL2, CCS, CCSAP, CCSER2, CCT2, CCT3, CCT4, CCT5, CCT6A, CCT6B, CCT7, CCT8, CCZ1, CCZ1B, CD101, CD109, CD151, CD160,
CD163, CD163L1, CD164, CD180, CD19, CD1D, CD200R1L, CD209, CD22, CD226, CD24, CD244, CD247, CD248, CD274, CD276, CD28, CD2AP, CD2BP2, CD300A, CD300LB, CD300LF, CD300LG, CD320, CD33,
CD34, CD36, CD37, CD38, CD4, CD40, CD44, CD46, CD47, CD48, CD52, CD53, CD55, CD58, CD59, CD63, CD68, CD69, CD70, CD72, CD74, CD79A, CD79B, CD80, CD81,
CD82, CD83, CD84, CD86, CD8A, CD9, CD93, CD99, CD99L2, CDADC1, CDAN1, CDC123, CDC14A, CDC14B, CDC16, CDC20, CDC20B, CDC23, CDC25A, CDC25B, CDC25C, CDC26, CDC27, CDC34, CDC37,
CDC37L1, CDC40, CDC42, CDC42BPA, CDC42BPB, CDC42BPG, CDC42EP1, CDC42EP2, CDC42EP3, CDC42EP4, CDC42EP5, CDC42SE1, CDC42SE2, CDC45, CDC50A, CDC5L, CDC6, CDC7, CDC73, CDCA2, CDCA3, CDCA4, CDCA5, CDCA7, CDCA7L,
CDCA8, CDCP1, CDH1, CDH10, CDH11, CDH18, CDH2, CDH22, CDH23, CDH24, CDH5, CDH6, CDHR2, CDHR3, CDHR4, CDIN1, CDIP1, CDIPT, CDK1, CDK10, CDK11A, CDK11B, CDK12, CDK13, CDK14,
CDK15, CDK16, CDK17, CDK18, CDK19, CDK2, CDK20, CDK2AP1, CDK2AP2, CDK3, CDK4, CDK5, CDK5R1, CDK5R2, CDK5RAP1, CDK5RAP2, CDK5RAP3, CDK6, CDK7, CDK8, CDK9, CDKAL1, CDKL1, CDKL2, CDKL3,
CDKL4, CDKL5, CDKN1A, CDKN1B, CDKN1C, CDKN2A, CDKN2AIP, CDKN2B, CDKN2C, CDKN2D, CDKN3, CDNF, CDO1, CDON, CDPF1, CDR2, CDR2L, CDRT4, CDS1, CDS2, CDT1, CDV3, CDX2, CDYL, CDYL2,
CEACAM1, CEACAM19, CEACAM21, CEACAM4, CEACAM7, CEBPA, CEBPB, CEBPE, CEBPG, CEBPZ, CEBPZOS, CECR2, CELF1, CELF2, CELF3, CELF4, CELF5, CELF6, CELSR1, CELSR2, CELSR3, CEMIP, CEMIP2, CEMP1, CENATAC,
CEND1, CENPA, CENPB, CENPBD1P, CENPC, CENPE, CENPF, CENPH, CENPI, CENPK, CENPL, CENPM, CENPN, CENPO, CENPP, CENPQ, CENPS, CENPS-CORT, CENPT, CENPU, CENPV, CENPW, CENPX, CEP104, CEP112,
CEP120, CEP126, CEP128, CEP131, CEP135, CEP15, CEP152, CEP162, CEP164, CEP170, CEP170B, CEP19, CEP192, CEP20, CEP250, CEP290, CEP295, CEP350, CEP41, CEP43, CEP44, CEP55, CEP57, CEP57L1, CEP63,
CEP68, CEP70, CEP72, CEP76, CEP78, CEP83, CEP85, CEP85L, CEP89, CEP95, CEP97, CEPT1, CERCAM, CERK, CERKL, CERS2, CERS4, CERS5, CERS6, CERT1, CES1, CES2, CES3, CETN2, CETN3,
CFAP107, CFAP119, CFAP126, CFAP144, CFAP157, CFAP161, CFAP184, CFAP20, CFAP206, CFAP20DC, CFAP210, CFAP221, CFAP251, CFAP263, CFAP276, CFAP298, CFAP298-TCP10L, CFAP299, CFAP300, CFAP36, CFAP410, CFAP418, CFAP43, CFAP45, CFAP46,
CFAP52, CFAP53, CFAP54, CFAP57, CFAP58, CFAP61, CFAP65, CFAP68, CFAP69, CFAP70, CFAP73, CFAP74, CFAP77, CFAP90, CFAP91, CFAP92, CFAP96, CFAP97, CFAP97D1, CFAP99, CFB, CFD, CFDP1, CFH, CFI,
CFL1, CFL2, CFLAR, CFP, CGAS, CGB1, CGB2, CGB7, CGGBP1, CGN, CGNL1, CGRRF1, CH25H, CHAC1, CHAC2, CHADL, CHAF1A, CHAF1B, CHAMP1, CHCHD1, CHCHD10, CHCHD2, CHCHD3, CHCHD4, CHCHD5,
CHCHD6, CHCHD7, CHCT1, CHD1, CHD1L, CHD2, CHD3, CHD4, CHD5, CHD6, CHD7, CHD8, CHD9, CHDH, CHEK1, CHEK2, CHERP, CHFR, CHGB, CHI3L1, CHI3L2, CHIA, CHIC1, CHIC2, CHID1,
CHIT1, CHKA, CHKB, CHKB-CPT1B, CHLSN, CHM, CHML, CHMP1A, CHMP1B, CHMP2A, CHMP2B, CHMP3, CHMP4A, CHMP4B, CHMP4C, CHMP5, CHMP6, CHMP7, CHN1, CHN2, CHODL, CHORDC1, CHP1, CHPF, CHPF2,
CHPT1, CHRAC1, CHRM1, CHRM4, CHRNA1, CHRNA2, CHRNA3, CHRNA4, CHRNA5, CHRNA6, CHRNA7, CHRNB1, CHRNB4, CHRNE, CHRNG, CHST10, CHST11, CHST12, CHST13, CHST14, CHST15, CHST2, CHST3, CHST4, CHST6,
CHST7, CHST8, CHST9, CHSY1, CHSY3, CHTF18, CHTF8, CHTOP, CHUK, CHURC1, CHURC1-FNTB, CIAO1, CIAO2A, CIAO2B, CIAO3, CIAPIN1, CIART, CIB1, CIB2, CIB4, CIBAR1, CIBAR2, CIC, CIDEB, CIITA,
CILK1, CILP, CILP2, CIMAP1B, CIMAP1C, CIMAP3, CIMIP2C, CIMIP4, CIMIP5, CIMIP6, CINP, CIP2A, CIPC, CIRBP, CIROZ, CIRSR, CISD1, CISD2, CISD3, CISH, CIT, CITED1, CITED2, CITED4, CIZ1,
CKAP2, CKAP2L, CKAP4, CKAP5, CKB, CKLF, CKLF-CMTM1, CKMT2, CKS1B, CKS2, CLASP1, CLASP2, CLASRP, CLBA1, CLCC1, CLCF1, CLCN2, CLCN3, CLCN4, CLCN5, CLCN6, CLCN7, CLCNKA, CLCNKB, CLDN1,
CLDN11, CLDN12, CLDN14, CLDN16, CLDN2, CLDN23, CLDN3, CLDN4, CLDN5, CLDN6, CLDN7, CLDN8, CLDND1, CLDND2, CLEC11A, CLEC16A, CLEC17A, CLEC1A, CLEC2D, CLEC4A, CLEC4E, CLEC4G, CLGN, CLHC1, CLIC1,
CLIC3, CLIC4, CLIC5, CLINT1, CLIP1, CLIP2, CLIP4, CLK1, CLK2, CLK3, CLK4, CLMB, CLMN, CLMP, CLN3, CLN5, CLN6, CLN8, CLNK, CLNS1A, CLOCK, CLP1, CLPB, CLPP, CLPSL2,
CLPTM1, CLPTM1L, CLPX, CLSPN, CLSTN1, CLSTN2, CLSTN3, CLTA, CLTB, CLTC, CLTCL1, CLU, CLUH, CLUL1, CLVS1, CLYBL, CMA1, CMAS, CMBL, CMC1, CMC2, CMC4, CMIP, CMKLR2, CMPK1,
CMPK2, CMSS1, CMTM3, CMTM4, CMTM5, CMTM6, CMTM7, CMTM8, CMTR1, CMTR2, CMYA5, CNBD2, CNBP, CNDP2, CNEP1R1, CNGA1, CNGA3, CNGA4, CNGB1, CNIH1, CNIH2, CNIH3, CNIH4, CNKSR1, CNKSR3,
CNN1, CNN2, CNN3, CNNM2, CNNM3, CNNM4, CNOT1, CNOT10, CNOT11, CNOT12, CNOT2, CNOT3, CNOT4, CNOT6, CNOT6L, CNOT7, CNOT8, CNOT9, CNP, CNPPD1, CNPY2, CNPY3, CNPY4, CNR1, CNR2,
CNRIP1, CNST, CNTD1, CNTF, CNTFR, CNTLN, CNTN1, CNTN2, CNTN5, CNTN6, CNTNAP1, CNTNAP2, CNTNAP4, CNTNAP5, CNTRL, CNTROB, COA1, COA3, COA4, COA5, COA6, COA7, COA8, COASY, COBL,
COBLL1, COCH, COG1, COG2, COG3, COG4, COG5, COG6, COG7, COG8, COIL, COL11A1, COL11A2, COL12A1, COL13A1, COL16A1, COL18A1, COL19A1, COL1A1, COL20A1, COL24A1, COL25A1, COL27A1, COL2A1, COL3A1,
COL4A1, COL4A2, COL4A5, COL4A6, COL5A1, COL6A1, COL6A2, COL6A6, COL7A1, COL8A1, COL9A2, COL9A3, COLEC11, COLEC12, COLGALT1, COMMD1, COMMD10, COMMD2, COMMD3, COMMD3-BMI1, COMMD4, COMMD5, COMMD6, COMMD7, COMMD8,
COMMD9, COMT, COMTD1, COP1, COPA, COPB1, COPB2, COPE, COPG1, COPG2, COPRS, COPS2, COPS3, COPS4, COPS5, COPS6, COPS7A, COPS7B, COPS8, COPS9, COPZ1, COPZ2, COQ10A, COQ10B, COQ2,
COQ3, COQ4, COQ5, COQ6, COQ7, COQ8A, COQ8B, COQ9, CORIN, CORO1A, CORO1B, CORO1C, CORO2A, CORO2B, CORO6, CORO7, CORO7-PAM16, COTL1, COX10, COX11, COX14, COX15, COX16, COX17, COX18,
COX19, COX20, COX4I1, COX5A, COX5B, COX6A1, COX6B1, COX6B2, COX6C, COX7A2, COX7A2L, COX7B, COX7C, COX8A, COXFA4, COXFA4L2, COXFA4L3, CP, CPA1, CPA3, CPA4, CPAMD8, CPAP, CPB1, CPB2,
CPD, CPE, CPEB1, CPEB2, CPEB3, CPEB4, CPED1, CPLANE1, CPLANE2, CPLX2, CPLX3, CPM, CPNE1, CPNE2, CPNE3, CPNE4, CPNE5, CPNE7, CPNE8, CPOX, CPPED1, CPQ, CPS1, CPSF1, CPSF2,
CPSF3, CPSF4, CPSF4L, CPSF6, CPSF7, CPT1A, CPT1B, CPT2, CPTP, CPVL, CPZ, CR1L, CR2, CRABP2, CRACD, CRACDL, CRACR2A, CRACR2B, CRADD, CRAMP1, CRAT, CRB1, CRB2, CRBN, CRCP,
CREB1, CREB3, CREB3L1, CREB3L2, CREB3L4, CREB5, CREBBP, CREBL2, CREBRF, CREBZF, CREG1, CREG2, CRELD1, CRELD2, CREM, CRHR1, CRIM1, CRIP1, CRIP2, CRIPAK, CRIPT, CRIPTO, CRISPLD1, CRISPLD2, CRK,
CRKL, CRLF1, CRLF2, CRLF3, CRLS1, CRMP1, CRNKL1, CROCC, CROT, CRPPA, CRTAP, CRTC1, CRTC2, CRTC3, CRX, CRY1, CRY2, CRYAB, CRYBG1, CRYBG2, CRYBG3, CRYGC, CRYGN, CRYGS, CRYL1,
CRYM, CRYZ, CRYZL1, CS, CSAD, CSAG1, CSDE1, CSE1L, CSF1, CSF1R, CSF2, CSF2RA, CSF2RB, CSGALNACT1, CSGALNACT2, CSHL1, CSK, CSKMT, CSMD1, CSMD2, CSMD3, CSNK1A1, CSNK1D, CSNK1E, CSNK1G1,
CSNK1G2, CSNK1G3, CSNK2A1, CSNK2A2, CSNK2B, CSPG4, CSPP1, CSRNP1, CSRNP2, CSRNP3, CSRP1, CSRP2, CSRP3, CST1, CST3, CST4, CST5, CST7, CST9, CSTA, CSTB, CSTF1, CSTF2, CSTF2T, CSTF3,
CSTPP1, CT62, CTAGE1, CTBP1, CTBP2, CTBS, CTC1, CTCF, CTDNEP1, CTDP1, CTDSP1, CTDSP2, CTDSPL, CTDSPL2, CTF1, CTH, CTHRC1, CTIF, CTNNA1, CTNNA2, CTNNA3, CTNNAL1, CTNNB1, CTNNBIP1, CTNNBL1

Transcription factor: KMT2B (lysine methyltransferase 2B)
